Organism: Xenopus laevis
Source: Alliance of Genome Resources disease annotations
Evidence codes: IEA electronic annotation

Associated genes (2):
- apoe.L (apolipoprotein E L homeolog): implicated via orthology, IEA based on APOE (Hsa)
- apoe.S (apolipoprotein E S homeolog): implicated via orthology, IEA based on APOE (Hsa)

Disease: hyperlipoproteinemia type III
A familial hyperlipidemia that has material basis in by homozygous, compound heterozygous, or heterozygous mutation in the APOE gene on chromosome 19q13.
Identifier: DOID:3145
Synonyms: apolipoprotein E, deficiency or defect of; carbohydrate induced hyperlipemia; Dysbetalipoproteinemia; DYSBETALIPOPROTEINEMIA DUE TO DEFECT IN APOLIPOPROTEIN E-d; Familial Dysbetalipoproteinemia; familial hypercholesterolaemia with hyperlipaemia
Parent terms: is a Apolipoprotein E, Deficiency or Defect of; is a Hyperlipoproteinemias
